# GOBP_ESTABLISHMENT_OF_LYMPHOCYTE_POLARITY

Organism: Homo sapiens
Source: MSigDB 2026.2.Hs, GO biological process

establishment of lymphocyte polarity

Members (13):
- ABL2 (ABL proto-oncogene 2, non-receptor tyrosine kinase)
- CCL19 (C-C motif chemokine ligand 19)
- CRTAM (cytotoxic and regulatory T cell molecule)
- ABL1 (ABL proto-oncogene 1, non-receptor tyrosine kinase)
- TRAF3IP2 (TRAF3 interacting protein 2)
- CCL21 (C-C motif chemokine ligand 21)
- DOCK8 (dedicator of cytokinesis 8)
- RIPOR2 (RHO family interacting cell polarization regulator 2)
- SCRIB (scribble planar cell polarity protein)
- GSN (gelsolin)
- SNX27 (sorting nexin 27)
- CCR7 (C-C motif chemokine receptor 7)
- FLOT2 (flotillin 2)

Exact source: GO:0001767
